MP_ABNORMAL_LENS_DEVELOPMENT
Mus musculus, MSigDB 2026.2.Mm, Mammalian Phenotype Ontology

aberrant formation of the transparent structure of the eye responsible for focusing light rays

Exact source: MP:0005545

Members (76):
Abcg2, Abi2, Adam17, Agap1, Bcar3, Bmp4, Bmp7, Camsap3, Casp3, Casp6, Cdkn1c, Cdkn2a, Clic5, Col4a1, Col4a2, Cryaa, Cryga, Crygd, Cryge, Csk, Cubn, Dcaf15, Dkk1, Egfr, Eif3f,
Ercc2, Fancd2, Fanci, Fgf9, Foxe3, Fzd5, Gja8, Gje1, Gpr161, Grip1, Hmgb1, Lctl, Lhx2, Lim2, Lss, Mab21l1, Mab21l2, Maf, Med1, Mip, Mitf, Msx2, Mycn, Myo10, Nhs,
Nrde2, Pax6, Pfn1, Pitx2, Pitx3, Prox1, Prrc2b, Pxdn, Pygo2, Rab23, Rab24, Rax, Rb1, Rnf168, Selenof, Slc1a1, Smad2, Sox1, Tbc1d20, Tfap2a, Tgfb2, Tmem216, Ube3b, Vsx2, Zbtb4,
Znrf3
